abnormal passive avoidance behavior
Rattus norvegicus, Rat Genome Database, Mammalian Phenotype annotations

anomaly in the ability of an animal to enter an hostile environment where it receives a unpleasant or punishing stimuli applied previously with prolonged latency

Identifier: MP:0002799
Synonyms: abnormal inhibitory avoidance behavior; abnormal inhibitory avoidance behaviour; abnormal passive avoidance behaviour; passive avoidance anomalies
Parent terms: is a abnormal avoidance learning behavior

Genes whose perturbation gives this phenotype (2):
- Kdr (kinase insert domain receptor): PMID:15258583
- Dpp4 (dipeptidylpeptidase 4): PMID:14568317
